negative regulation of cardiocyte differentiation
Rattus norvegicus, Gene Ontology annotations

Any process that stops, prevents or reduces the frequency, rate or extent of cardiocyte differentiation.

Identifier: GO:1905208
Synonyms: down regulation of cardiac cell differentiation; down regulation of cardiocyte differentiation; down regulation of heart cell differentiation; down-regulation of cardiac cell differentiation; down-regulation of cardiocyte differentiation; down-regulation of heart cell differentiation
Parent terms: is a negative regulation of cell differentiation; is a negative regulation of multicellular organismal process; is a regulation of cardiocyte differentiation
Regulates: negatively regulates cardiocyte differentiation
Child terms with annotated genes: negative regulation of cardioblast differentiation (1); negative regulation of cardiac vascular smooth muscle cell differentiation (1); negative regulation of cardiac muscle cell differentiation (9)
Aspect: biological process
Evidence codes: ISO sequence orthology

Genes annotated directly (1):
- Egfr (epidermal growth factor receptor): involved in, ISO

Further genes annotated to more specific terms (11):
Bmp2 Ccnd2 Dkk1 Dll1 Frs2 Fzd7 Hdac3 Hey2 Prickle1 Smad4 Sox6
